Organism: Homo sapiens
Source: Enrichr library BioPlex 2017
Set type: proteins that physically interact with the named protein or belong to its complex
Resource: http://bioplex.hms.harvard.edu/

Genes (12):
- ACAA2 (acetyl-CoA acyltransferase 2)
- ARHGAP36 (Rho GTPase activating protein 36)
- GATD1 (glutamine amidotransferase class 1 domain containing 1)
- LIG3 (DNA ligase 3)
- MRPL10 (mitochondrial ribosomal protein L10)
- MRPL41 (mitochondrial ribosomal protein L41)
- MRPS34 (mitochondrial ribosomal protein S34)
- ODAPH (odontogenesis associated phosphoprotein)
- PDHX (pyruvate dehydrogenase complex component X)
- RGS4 (regulator of G protein signaling 4)
- SDHB (succinate dehydrogenase complex iron sulfur subunit B)
- YBEY (ybeY metalloendoribonuclease)

Gene list: PREPL
